# MELATONIN

Organism: Homo sapiens
Source: DGIdb

Targets (27):
- BAX (BCL2 associated X, apoptosis regulator): NCI
- MAOB (monoamine oxidase B): NCI
- CYP3A4 (cytochrome P450 family 3 subfamily A member 4): DTC
- CYP3A7 (cytochrome P450 family 3 subfamily A member 7): NCI
- HTR2B (5-hydroxytryptamine receptor 2B): inhibitor; GuideToPharmacology
- GFAP (glial fibrillary acidic protein): NCI
- RARA (retinoic acid receptor alpha): NCI
- PIK3CG (phosphatidylinositol-4,5-bisphosphate 3-kinase catalytic subunit gamma): NCI
- CYP1A2 (cytochrome P450 family 1 subfamily A member 2): DTC
- GCLM (glutamate-cysteine ligase modifier subunit): NCI
- ALOX5 (arachidonate 5-lipoxygenase): NCI
- MAP2 (microtubule associated protein 2): NCI
- MTNR1A (melatonin receptor 1A): agonist; ChEMBL, GuideToPharmacology, TEND, TTD, TdgClinicalTrial
- MTNR1B (melatonin receptor 1B): agonist; ChEMBL, GuideToPharmacology, TEND, TdgClinicalTrial
- PER1 (period circadian regulator 1): NCI
- TMSB10 (thymosin beta 10): NCI
- BGLAP (bone gamma-carboxyglutamate protein): NCI
- PRL (prolactin): NCI
- MYC (MYC proto-oncogene, bHLH transcription factor): NCI
- NQO2 (N-ribosyldihydronicotinamide:quinone dehydrogenase 2): TTD
- AANAT (aralkylamine N-acetyltransferase): NCI
- IL1B (interleukin 1 beta): NCI
- CYP3A43 (cytochrome P450 family 3 subfamily A member 43): NCI
- TGFB1 (transforming growth factor beta 1): NCI
- RORA (RAR related orphan receptor A): NCI
- GHRH (growth hormone releasing hormone): NCI
- IFNG (interferon gamma): NCI
